# Fulvestrant

Organism: Homo sapiens
Source: DSigDB
Evidence: ChEMBL activity

Targets (4):
- ESR1 (estrogen receptor 1)
- ESRRA (estrogen related receptor alpha)
- ESR2 (estrogen receptor 2)
- EPHX2 (epoxide hydrolase 2)
